Organism: Homo sapiens
Source: HGNC gene groups

Members (7):
MOB3C, MOB4, MOB3A, MOB1B, MOB1A, MOB3B, MOB2

Gene group: MOB kinase activators (MOB)
References: PMID:20624913.
Identifier: HGNC group 647
